crescentic glomerulonephritis
Xenopus tropicalis, Alliance of Genome Resources disease annotations

A syndrome of the kidney that is characterized by a rapid loss of renal function involving severe injury to the kidneys' glomeruli, with many of the glomeruli containing characteristic glomerular crescents (crescent-shaped scars).

Identifier: DOID:13139
Synonyms: RPGN
Parent terms: is a acute proliferative glomerulonephritis; is a syndrome; is a rapidly progressive glomerulonephritis
Evidence codes: IEA electronic annotation

Associated genes (21):
- ccl4 (C-C motif chemokine ligand 4): marker via orthology, IEA based on CCL3 (Hsa), Ccl3 (Rno)
- ccr2 (chemokine (C-C motif) receptor 2): marker via orthology, IEA based on CCR5 (Hsa)
- csf1r (colony stimulating factor 1 receptor): implicated via orthology, IEA based on Csf1r (Rno)
- fcgr1 (Fc receptor, IgG, high affinity I): implicated via orthology, IEA based on Fcgr2a (Rno)
- fcrla (high affinity immunoglobulin gamma Fc receptor I): implicated via orthology, IEA based on Fcgr2a (Rno)
- fcrlb (Fc receptor like B): implicated via orthology, IEA based on Fcgr2a (Rno)
- il1b (interleukin 1 beta): implicated via orthology, IEA based on Il1b (Rno)
- jund (jun D proto-oncogene): marker via orthology, IEA based on Jund (Rno)
- LOC100489735 (matrix metalloproteinase-18): marker via orthology, IEA based on Mmp3 (Rno)
- LOC100491214 (matrix metalloproteinase-18): marker via orthology, IEA based on Mmp12 (Rno), Mmp3 (Rno) | implicated via orthology, IEA based on Mmp12 (Rno)
- LOC100491547 (matrix metalloproteinase-18): marker via orthology, IEA based on Mmp12 (Rno), Mmp3 (Rno) | implicated via orthology, IEA based on Mmp12 (Rno)
- LOC100494132 (Fc receptor-like protein 6): implicated via orthology, IEA based on Fcgr2a (Rno)
- LOC100494460 (Fc receptor-like protein 2): implicated via orthology, IEA based on Fcgr2a (Rno)
- LOC105946710 (C-C motif chemokine 4 homolog): marker via orthology, IEA based on CCL3 (Hsa), Ccl3 (Rno)
- LOC105946938 (interleukin-1 beta-like): implicated via orthology, IEA based on Il1b (Rno)
- LOC116406858 (high affinity immunoglobulin gamma Fc receptor I-like): implicated via orthology, IEA based on Fcgr2a (Rno)
- LOC116406860 (Fc receptor-like protein 3): implicated via orthology, IEA based on Fcgr2a (Rno)
- magi2 (membrane associated guanylate kinase, WW and PDZ domain containing 2): marker via orthology, IEA based on Magi2 (Rno)
- mmp9.2 (matrix metallopeptidase 9 gene 2): marker via orthology, IEA based on Mmp9 (Rno)
- mtor (mechanistic target of rapamycin kinase): implicated via orthology, IEA based on Mtor (Rno)
- XB5960289 (provisional ortholog of Fc receptor like 4): implicated via orthology, IEA based on Fcgr2a (Rno)
